# Nephronophthisis

Organism: Homo sapiens
Source: DisGeNET, curated associations
Class: Disease or Syndrome

Associated genes (13):
- NPHP1 (nephrocystin 1): score 0.50; GENOMICS_ENGLAND; 2 papers
- NPHP3 (nephrocystin 3): score 0.50; GENOMICS_ENGLAND; 0 papers
- INVS (inversin): score 0.50; GENOMICS_ENGLAND; 1 papers
- GLIS2 (GLIS family zinc finger 2): score 0.49; GENOMICS_ENGLAND; 2 papers
- NPHP4 (nephrocystin 4): score 0.49; GENOMICS_ENGLAND; 0 papers
- NEK8 (NIMA related kinase 8): score 0.47; GENOMICS_ENGLAND; 2 papers
- WDR19 (WD repeat domain 19): score 0.43; GENOMICS_ENGLAND; 0 papers
- TMEM67 (transmembrane protein 67): score 0.43; GENOMICS_ENGLAND; 4 papers
- ANKS6 (ankyrin repeat and sterile alpha motif domain containing 6): score 0.43; GENOMICS_ENGLAND; 0 papers
- TTC21B (tetratricopeptide repeat domain 21B): score 0.42; GENOMICS_ENGLAND; 1 papers
- XPNPEP3 (X-prolyl aminopeptidase 3): score 0.41; GENOMICS_ENGLAND; 1 papers
- SLC41A1 (solute carrier family 41 member 1): score 0.31; GENOMICS_ENGLAND; 1 papers
- ATXN10 (ataxin 10): score 0.30; GENOMICS_ENGLAND; 1 papers

UMLS: C0687120
